# Barmah Forest virus C protein

Organism: Homo sapiens
Source: Enrichr library Virus-Host PPI P-HIPSTer 2020
Set type: human proteins that interact, or are predicted to interact, with a virus or viral protein
Resource: http://phipster.org/

Genes (9):
- ATM (ATM serine/threonine kinase)
- CTNNB1 (catenin beta 1)
- GRB2 (growth factor receptor bound protein 2)
- ITGA4 (integrin subunit alpha 4)
- STAT1 (signal transducer and activator of transcription 1)
- STAT3 (signal transducer and activator of transcription 3)
- YWHAG (tyrosine 3-monooxygenase/tryptophan 5-monooxygenase activation protein gamma)
- YWHAQ (tyrosine 3-monooxygenase/tryptophan 5-monooxygenase activation protein theta)
- YWHAZ (tyrosine 3-monooxygenase/tryptophan 5-monooxygenase activation protein zeta)
